Set: MUC17
Species: Homo sapiens
Database: Harmonizome dataset Pathway Commons Protein-Protein Interactions
Description: mucin 17, cell surface associated. Membrane mucins, such as MUC17, function in epithelial cells to provide cytoprotection, maintain luminal structure, provide signal transduction, and confer antiadhesive properties upon cancer cells that lose their apical/basal polarization.[supplied by OMIM, Apr 2004] (NCBI Entrez Gene Database, 140453)
Link: http://www.ncbi.nlm.nih.gov/gene/140453
Set type: interacting protein
Association: protein-protein associations from low-throughput or high-throughput protein-protein interaction data
Measurement: association by data aggregation

Genes (46):
- ST3GAL4 (ST3 beta-galactoside alpha-2,3-sialyltransferase 4)
- GALNT5 (polypeptide N-acetylgalactosaminyltransferase 5)
- GALNT7 (polypeptide N-acetylgalactosaminyltransferase 7)
- C1GALT1C1 (C1GALT1 specific chaperone 1)
- B3GNT2 (UDP-GlcNAc:betaGal beta-1,3-N-acetylglucosaminyltransferase 2)
- GALNT1 (polypeptide N-acetylgalactosaminyltransferase 1)
- GALNT11 (polypeptide N-acetylgalactosaminyltransferase 11)
- GALNT10 (polypeptide N-acetylgalactosaminyltransferase 10)
- B3GNT6 (UDP-GlcNAc:betaGal beta-1,3-N-acetylglucosaminyltransferase 6)
- ST3GAL2 (ST3 beta-galactoside alpha-2,3-sialyltransferase 2)
- GALNT13 (polypeptide N-acetylgalactosaminyltransferase 13)
- ST6GALNAC4 (ST6 N-acetylgalactosaminide alpha-2,6-sialyltransferase 4)
- GALNT2 (polypeptide N-acetylgalactosaminyltransferase 2)
- GCNT3 (glucosaminyl (N-acetyl) transferase 3, mucin type)
- ST6GALNAC3 (ST6 N-acetylgalactosaminide alpha-2,6-sialyltransferase 3)
- GALNTL5 (polypeptide N-acetylgalactosaminyltransferase like 5)
- GALNT4 (polypeptide N-acetylgalactosaminyltransferase 4)
- GALNT15 (polypeptide N-acetylgalactosaminyltransferase 15)
- B3GNT3 (UDP-GlcNAc:betaGal beta-1,3-N-acetylglucosaminyltransferase 3)
- GALNT18 (polypeptide N-acetylgalactosaminyltransferase 18)
- GCNT7 (glucosaminyl (N-acetyl) transferase family member 7)
- GALNT8 (polypeptide N-acetylgalactosaminyltransferase 8)
- GALNT14 (polypeptide N-acetylgalactosaminyltransferase 14)
- C1GALT1 (core 1 synthase, glycoprotein-N-acetylgalactosamine 3-beta-galactosyltransferase 1)
- B3GNT5 (UDP-GlcNAc:betaGal beta-1,3-N-acetylglucosaminyltransferase 5)
- QTGAL (queuosine-tRNA galactosyltransferase)
- GALNT9 (polypeptide N-acetylgalactosaminyltransferase 9)
- ST3GAL1 (ST3 beta-galactoside alpha-2,3-sialyltransferase 1)
- ST6GAL1 (ST6 beta-galactoside alpha-2,6-sialyltransferase 1)
- B3GNT4 (UDP-GlcNAc:betaGal beta-1,3-N-acetylglucosaminyltransferase 4)
- B3GNT8 (UDP-GlcNAc:betaGal beta-1,3-N-acetylglucosaminyltransferase 8)
- ST3GAL3 (ST3 beta-galactoside alpha-2,3-sialyltransferase 3)
- GALNT12 (polypeptide N-acetylgalactosaminyltransferase 12)
- GALNT17 (polypeptide N-acetylgalactosaminyltransferase 17)
- GCNT2P1 (GCNT2 pseudogene 1)
- GCNT1 (glucosaminyl (N-acetyl) transferase 1)
- B3GNT9 (UDP-GlcNAc:betaGal beta-1,3-N-acetylglucosaminyltransferase 9)
- B3GNT7 (UDP-GlcNAc:betaGal beta-1,3-N-acetylglucosaminyltransferase 7)
- GALNTL6 (polypeptide N-acetylgalactosaminyltransferase like 6)
- GALNT16 (polypeptide N-acetylgalactosaminyltransferase 16)
- B4GALT5 (beta-1,4-galactosyltransferase 5)
- GCNT4 (glucosaminyl (N-acetyl) transferase 4)
- B4GALT6 (beta-1,4-galactosyltransferase 6)
- GALNT6 (polypeptide N-acetylgalactosaminyltransferase 6)
- GALNT3 (polypeptide N-acetylgalactosaminyltransferase 3)
- ST6GALNAC2 (ST6 N-acetylgalactosaminide alpha-2,6-sialyltransferase 2)
